# abnormal milk composition

Organism: Mus musculus
Source: Mouse Genome Informatics, Mammalian Phenotype annotations of single-gene genotypes

anomaly in one or more of the constituents of milk including protein, lipid, and/or mineral content or in the appearance of milk

Genes whose perturbation gives this phenotype (23):
- Afap1 (actin filament associated protein 1): Afap1<tm1.2Ycho>/Afap1<tm1.2Ycho> PMID:25043309
- Agap2 (ArfGAP with GTPase domain, ankyrin repeat and PH domain 2): Agap2<tm1.1Kye>/Agap2<tm1.1Kye> PMID:20075866
- B4galt1 (UDP-Gal:betaGlcNAc beta 1,4- galactosyltransferase, polypeptide 1): B4galt1<tm1Yiw>/B4galt1<tm1Yiw> PMID:9155011; B4galt1<tm1Yiw>/B4galt1<+> PMID:9155011; B4galt1<tm2Shur>/B4galt1<tm2Shur> PMID:11900463
- Btn1a1 (butyrophilin, subfamily 1, member A1): Btn1a1<tm1Ihm>/Btn1a1<tm1Ihm> PMID:15226505; Btn1a1<tm2Ihm>/Btn1a1<tm2Ihm> PMID:15226505
- Ccr10 (C-C motif chemokine receptor 10): Ccr10<tm1Cge>/Ccr10<tm1Cge> PMID:18941222
- Csn1s1 (casein alpha s1): Csn1s1<tm1Afk>/Csn1s1<tm1Afk> PMID:21789179; Csn1s1<tm1Afk>/Csn1s1<+> PMID:21789179
- Csn2 (casein beta): Csn2<tm1Psim>/Csn2<tm1Psim> PMID:8016126
- Csn3 (casein kappa): Csn3<tm1Kuma>/Csn3<tm1Kuma> PMID:16698927; Csn3<tm1Kuma>/Csn3<+> PMID:16698927
- Dgat1 (diacylglycerol O-acyltransferase 1): Dgat1<tm1Far>/Dgat1<tm1Far> PMID:15163627
- Gpat4 (glycerol-3-phosphate acyltransferase 4): Gpat4<Gt(DTM030)Byg>/Gpat4<Gt(DTM030)Byg> PMID:16449762
- Igfbp7 (insulin-like growth factor binding protein 7): Igfbp7<tm1.1Dds>/Igfbp7<tm1.1Dds> PMID:24505323
- Jchain (immunoglobulin joining chain): Jchain<tm1Jse>/Jchain<tm1Jse> PMID:8752925
- Lalba (lactalbumin, alpha): Lalba<tm1Jvt>/Lalba<tm1Jvt> PMID:8022817; Lalba<tm1Jvt>/Lalba<+> PMID:8022817; Lalba<tm1Asty>/Lalba<tm1Asty> PMID:7708733
- Lao1 (L-amino acid oxidase 1): Lao1<tm1Oka>/Lao1<tm1Oka> PMID:19276171
- Mfge8 (milk fat globule EGF and factor V/VIII domain containing): Mfge8<tm1Osa>/Mfge8<tm1Osa> PMID:16275924
- Neurl1a (neuralized E3 ubiquitin protein ligase 1A): Neurl1a<tm1Led>/Neurl1a<tm1Led> PMID:11585928
- Plin2 (perilipin 2): Plin2<tm1Chan>/Plin2<tm1Chan> PMID:17921437
- Slc30a4 (solute carrier family 30 (zinc transporter), member 4): Slc30a4<lm>/Slc30a4<lm>
- Sprn (shadow of prion protein): Sprn<em1Jvt>/Sprn<em1Jvt> PMID:32317725
- Thrsp (thyroid hormone responsive): Thrsp<tm1Cnm>/Thrsp<tm1Cnm> PMID:15890771
- Wap (whey acidic protein): Wap<tm1Kuw>/Wap<tm1Kuw> PMID:16106354
- Xdh (xanthine dehydrogenase): Xdh<tm1Mrc>/Xdh<+> PMID:12502743
- Xiap (X-linked inhibitor of apoptosis): Xiap<tm1Vdr>/Xiap<tm1Vdr> PMID:15540113

Identifier: MP:0004047
Parent terms: is a abnormal mammary gland morphology
Child terms with annotated genes: abnormal milk mineral level (2)
